positive regulation of smooth muscle cell migration
Xenopus tropicalis, Gene Ontology annotations

Any process that activates, maintains or increases the frequency, rate or extent of smooth muscle cell migration.

Identifier: GO:0014911
Parent terms: is a regulation of smooth muscle cell migration; is a positive regulation of cell migration
Regulates: positively regulates smooth muscle cell migration
Aspect: biological process
Evidence codes: IBA biological aspect of ancestor

Genes annotated directly (1):
- pdgfrb (platelet-derived growth factor receptor, beta polypeptide): involved in, IBA
